Organism: Mus musculus
Source: miEAA, NPInter mature

microRNAs (4):
- mmu-miR-1936
- mmu-miR-1970
- mmu-miR-24-1-5p
- mmu-miR-24-2-5p

microRNA set: Flywch1
